SH2D3A
Homo sapiens, Harmonizome dataset Pathway Commons Protein-Protein Interactions

SH2 domain containing 3A.  (NCBI Entrez Gene Database, 10045)

Link: http://www.ncbi.nlm.nih.gov/gene/10045
Set type: interacting protein
Association: protein-protein associations from low-throughput or high-throughput protein-protein interaction data
Measurement: association by data aggregation

Genes (471):
ABI1, ABR, ACAP2, ACSF2, ADRM1, AGK, ANAPC7, ANKFY1, ANXA6, ANXA9, AP1S1, AP2A1, AP2A2, AP2B1, AP2M1, AP3B1, AP3D1, AP3M1, AP3S1, APPL2, ARAF, ARAP3, ARCN1, ARF6, ARFGEF1,
ARFGEF2, ARFRP1, ARHGAP1, ARHGAP17, ARHGAP18, ARHGAP8, ARHGEF1, ARHGEF10L, ARHGEF2, ARHGEF26, ARL15, ARL2, ARL5A, ARL6IP1, ARL8B, ATG3, ATP6V0C, ATP6V1A, ATP6V1B2, ATP6V1C2, ATP6V1D, ATP6V1E1, ATP6V1H, ATR, BAIAP2,
BCAP31, BCAR1, BIN1, BLOC1S1, BLOC1S2, BLOC1S4, BNIP1, CAB39, CALM1, CALR, CASK, CDC23, CDC42, CDC42BPB, CDC42BPG, CDC42SE2, CDIPT, CDK1, CDK11A, CDK5, CHEK1, CHMP6, CHP1, CIB1, CISD2,
CKAP5, CLASP2, CLCN7, CLN5, CLPB, CLTA, COG3, COG4, COG5, COPB1, COPB2, COPE, COPZ1, CPLX1, CSNK1D, CSNK2A2, CTSA, CUX1, DCTN2, DGKQ, DIAPH1, DNM1L, DOCK1, DOCK5, DOP1B,
DTNBP1, DUSP3, DYNC1I2, DYNC1LI1, DYNC1LI2, DYNLL1, DYNLRB1, ECSIT, EGFR, EHD1, EHD4, ELMO3, EPB41L2, EPB41L5, EPHB2, ERBB2, ERBB3, ERBIN, ERGIC1, ERGIC2, ERLIN2, EXOC1, EXOC2, EXOC3, EXOC4,
EXOC5, EXOC6, EXOC7, EXOC8, EXPH5, FERMT1, FGD3, FGD4, FIG4, FLII, FNBP1L, GAB1, GADD45GIP1, GALC, GAPVD1, GBA1, GBF1, GDI2, GM2A, GNA11, GNAQ, GOLGA7, GOLIM4, GOLPH3, GOLPH3L,
GOLT1B, GOPC, GOSR1, GOSR2, GPRC5A, GRTP1, GSK3B, GTPBP1, HAUS1, HAUS3, HAX1, HGS, HIP1, HIP1R, HLA-B, HOOK1, HOOK2, HTT, ILK, IRF9, IST1, ITPK1, JAK1, KHDRBS1, KIF11,
KIF5B, KLC1, KLC2, KLC4, KNTC1, LAMP1, LAMP2, LAMTOR3, LANCL1, LEMD3, LIN7C, LRBA, LSG1, LYN, MAD2L1, MAP1S, MAP2K2, MAP2K3, MAP2K4, MAPK1, MAPK13, MAPK14, MAPK3, MAPK8, MAPKAPK2,
MCM2, MOB1B, MON2, MOSPD2, MTOR, MVB12A, MVP, MYO6, MYOF, NAAA, NAGLU, NAPA, NAPG, NCAPG, NCSTN, NEDD1, NEK6, NEK9, NEU1, NF1, NF2, NIBAN2, NKIRAS2, NRAS, NSF,
NUDC, NXF1, OSBP, OSBPL11, OSBPL3, OSBPL8, OXSR1, PACSIN2, PCTP, PCYOX1, PDCD4, PDS5A, PDS5B, PDZD8, PGAM5, PHLDA2, PHLDA3, PICK1, PIK3R1, PIK3R4, PITPNA, PITPNM1, PLA2G4A, PLEK2, PLEKHA1,
PLEKHF2, PLIN3, PMF1, PPM1B, PPP1CA, PPP2R1B, PPP2R2A, PPT1, PRKAA1, PRKAB1, PRKAG1, PRKAR2A, PRKDC, PSAP, PSEN1, PTK2, PTK2B, PTP4A1, PTPN1, PTPN6, PTPN9, RAB13, RAB18, RAB1A, RAB1B,
RAB20, RAB21, RAB25, RAB2A, RAB35, RAB3GAP2, RAB43, RAB5A, RAB5B, RAB7A, RAB8A, RAB9A, RABL2A, RAC1, RALA, RALB, RANBP1, RANGAP1, RAP1A, RAP1GDS1, RAP2B, RB1, RBX1, REPS1, RHEB,
RHOA, RHOF, RHOG, RHOT1, RHOT2, RIC8A, RIN1, RINT1, RMND1, ROCK1, RPS6KA1, RPS6KA3, RPS6KA4, RPS6KA5, RRAS, RRAS2, RSU1, RUFY1, SACM1L, SCAMP1, SCAMP2, SCAMP3, SCAMP4, SCARB2, SCFD2,
SCYL1, SDF4, SEC22B, SEC31A, SEC61A1, SEC61B, SEC61G, SEL1L, SELENBP1, SEPTIN10, SEPTIN11, SEPTIN2, SEPTIN7, SEPTIN8, SEPTIN9, SFN, SFT2D2, SGK3, SH3BP1, SH3GL2, SH3GLB1, SH3GLB2, SHD, SIGMAR1, SKP1,
SLC30A9, SMAD2, SMAD4, SMC1A, SMC3, SMC4, SNAP23, SNAP29, SNAPIN, SNF8, SNTB2, SNX1, SNX12, SNX13, SNX14, SNX15, SNX17, SNX2, SNX27, SNX3, SNX4, SNX5, SNX6, SNX7, SNX8,
SNX9, SPC25, STAM, STARD7, STAT1, STAT3, STAT5A, STAT5B, STAT6, STEAP3, STK38, STK39, STOML2, STX12, STX17, STX18, STX3, STX4, STX5, STX7, STXBP2, STXBP3, SYK, SYNJ2BP, TAGLN2,
TAOK1, TAOK3, TAP1, TAP2, TBC1D1, TBC1D10B, TBC1D15, TBC1D17, TBC1D4, TBC1D9B, TELO2, TGFBRAP1, TJP2, TLN1, TM9SF1, TMED1, TNFAIP8, TNK1, TRAPPC3, TRAPPC4, TRAPPC5, TRIM28, TSC1, TSG101, TTC19,
TTI1, TUBGCP2, TXLNA, UBC, UNC93B1, URGCP, USE1, USO1, USP9X, VAC14, VAMP3, VAPA, VAPB, VASP, VPS11, VPS16, VPS18, VPS25, VPS26A, VPS28, VPS29, VPS33A, VPS33B, VPS35, VPS36,
VPS37B, VPS39, VPS45, VPS51, VPS52, VRK1, VTA1, WASH2P, WASHC4, WASHC5, WDFY1, WDFY3, WLS, XPO4, XPO7, XPOT, YIF1A, YKT6, ZFPL1, ZW10, ZWILCH
